Organism: Mus musculus
Source: PanglaoDB
Organ: Immune system
Germ layer: Mesoderm

Canonical markers (3):
Ccr7 Enpp1 Ptprc

Other markers (60):
- Cd3d (CD3 antigen, delta polypeptide)
- Ikzf1 (IKAROS family zinc finger 1)
- Rapgef6 (Rap guanine nucleotide exchange factor (GEF) 6)
- Kpna4 (karyopherin subunit alpha 4)
- Lck (lck proto-oncogene, Src family tyrosine kinase)
- Tcf7 (transcription factor 7, T cell specific)
- Gimap1 (GTPase, IMAP family member 1)
- Cd4 (CD4 antigen)
- Itgb5 (integrin beta 5)
- Skap1 (src family associated phosphoprotein 1)
- Gimap4 (GTPase, IMAP family member 4)
- Cd2 (CD2 antigen)
- Lef1 (lymphoid enhancer binding factor 1)
- Rhoh (ras homolog family member H)
- Gimap3 (GTPase, IMAP family member 3)
- Ccr5 (C-C motif chemokine receptor 5)
- Cytip (cytohesin 1 interacting protein)
- Arhgap15 (Rho GTPase activating protein 15)
- Ptprcap (protein tyrosine phosphatase receptor type C polypeptide-associated protein)
- Itgb7 (integrin beta 7)
- Cd28 (CD28 antigen)
- Satb1 (special AT-rich sequence binding protein 1)
- Cxcr6 (C-X-C motif chemokine receptor 6)
- Mir142hg (Mir142 host gene (non-protein coding))
- Trbc1 (T cell receptor beta, constant region 1)
- Trbc2 (T cell receptor beta, constant 2)
- Cd3e (CD3 antigen, epsilon polypeptide)
- Ltb (lymphotoxin B)
- Grap2 (GRB2-related adaptor protein 2)
- Sp100 (nuclear antigen Sp100)
- S100a9 (S100 calcium binding protein A9 (calgranulin B))
- Tbc1d10c (TBC1 domain family, member 10c)
- H2-T23 (histocompatibility 2, T region locus 23)
- Cd247 (CD247 antigen)
- Acp5 (acid phosphatase 5, tartrate resistant)
- Ms4a6b (membrane-spanning 4-domains, subfamily A, member 6B)
- Cd3g (CD3 antigen, gamma polypeptide)
- Cd69 (CD69 antigen)
- Cd7 (CD7 antigen)
- Arhgap45 (Rho GTPase activating protein 45)
- Dgka (diacylglycerol kinase, alpha)
- Ms4a4b (membrane-spanning 4-domains, subfamily A, member 4B)
- Trac (T cell receptor alpha constant)
- Il7r (interleukin 7 receptor)
- Epsti1 (epithelial stromal interaction 1)
- Apbb1ip (amyloid beta precursor protein binding family B member 1 interacting protein)
- Cd27 (CD27 antigen)
- Icos (inducible T cell co-stimulator)
- Itgae (integrin alpha E, epithelial-associated)
- Arhgef1 (Rho guanine nucleotide exchange factor 1)
- Ccr6 (C-C motif chemokine receptor 6)
- Slfn2 (schlafen 2)
- Bin2 (bridging integrator 2)
- Septin1 (septin 1)
- Bcl2 (B cell leukemia/lymphoma 2)
- Sell (selectin, lymphocyte)
- Nkg7 (natural killer cell group 7 sequence)
- H2-Q7 (histocompatibility 2, Q region locus 7)
- S100a8 (S100 calcium binding protein A8 (calgranulin A))
- Lat (linker for activation of T cells)

Cell type: T memory cells
